# ABCB8

Organism: Homo sapiens
Source: Enrichr library BioPlex 2017
Set type: proteins that physically interact with the named protein or belong to its complex
Resource: http://bioplex.hms.harvard.edu/

Genes (16):
- NCR3LG1 (natural killer cell cytotoxicity receptor 3 ligand 1)
- TMEM171 (transmembrane protein 171)
- SLC39A9 (solute carrier family 39 member 9)
- GPR37 (G protein-coupled receptor 37)
- SLC15A1 (solute carrier family 15 member 1)
- CLEC2D (C-type lectin domain family 2 member D)
- STS (steroid sulfatase)
- SCN3B (sodium voltage-gated channel beta subunit 3)
- GABRE (gamma-aminobutyric acid type A receptor subunit epsilon)
- SLC1A5 (solute carrier family 1 member 5)
- VSIG1 (V-set and immunoglobulin domain containing 1)
- SLC2A12 (solute carrier family 2 member 12)
- ADGRG5 (adhesion G protein-coupled receptor G5)
- LPAR6 (lysophosphatidic acid receptor 6)
- SPPL2B (signal peptide peptidase like 2B)
- LPAR1 (lysophosphatidic acid receptor 1)
